Organism: Rattus norvegicus
Source: Gene Ontology annotations
Aspect: molecular function
Evidence codes: ISO sequence orthology

Genes annotated directly (1):
- Slc45a4 (solute carrier family 45, member 4): enables, ISO

GO term: spermine transmembrane transporter activity
Enables the transfer of spermine from one side of a membrane to the other. Spermine is a polybasic amine found in human sperm, in ribosomes and in some viruses, which is involved in nucleic acid packaging. Synthesis is regulated by ornithine decarboxylase which plays a key role in control of DNA replication.
Identifier: GO:0000297
Parent terms: is a polyamine transmembrane transporter activity
